Gene list: PMC4060771-170289.f1.pdf-413-EBF1 EBF1
Species: Homo sapiens
Database: Enrichr library Rummagene transcription factors
Study: PMC4060771
Set type: gene sets mined from supplementary tables of open-access papers
Resource: https://rummagene.com/

Genes (46):
ABCA5 ACVRL1 ADAMDEC1 AKAP10 ARMC8 BBIP1 BCAR3 CAPN13 CCDC68 CLMN CXCL14 DMXL2 DST EHF FAM149A FBLN1 FRMD4B GPR27 HNRNPD ITLN1 ITLN2 KCTD1 MAOA MIS18BP1 PAFAH2
PHF7 PLAC8 PNISR PTPN21 PYY PYY3 QSOX1 RAB26 REG4 SAMD13 SMIM14 SPECC1 STYK1 SYTL2 TCEA3 TEX11 TPSG1 TRAPPC10 TTLL5 UBQLN4 VPS26A
